Organism: Homo sapiens
Source: Enrichr library Cancer Cell Line Encyclopedia
Set type: genes highly expressed in a cancer cell line relative to other lines
Resource: https://portals.broadinstitute.org/ccle/home

Genes (99):
ABCD4 ADAMTSL4 ALPG ALPP ALS2CL AOC3 ARAP1 ARHGEF17 C19orf81 C1QTNF6 CALHM3 CAPN12 CASP5 CBX3P2 CILP2 CIRSR COG1 COL28A1 COL8A2 DICER1-AS1 DMRTA2 DORIP1 DUOX2 EXD3 FAM181B
FLJ21369 GRAMD2A HCG26 IRX4 KDM4D KHDC1L KLRF1 KRT13 KRTAP4-1 LINC02210 LOC100128288 LOC100129196 LOC100130581 LOC100131096 LOC100131347 LOC100133190 LOC100271722 LOC100272217 LOC100272228 LOC100287765 LOC100506342 LOC100506476 LOC100507186 LOC100507283 LOC100507311
LOC100507360 LOC440993 LOC643529 LOC645212 MIR205 MMP12 MYCBPAP NEURL1 NPIPB15 OLR1 P2RY6 PADI3 PANX1 PAPLN PDZD2 PJVK PKD1L2 POLR1HASP PROM2 PRORSD1P PRSS22 RFPL3S RNASE7 RSPH3 RYR1
SALL4 SERPINA3 SERPINA5 SERPINB9P1 SHOC1 SLC1A6 SLC52A1 SLCO6A1 SNHG28 SUSD2 SYTL3 TMEM52B TMEM61 TMEM8B TNFRSF18 TRIM17 TRPV6 TTYH1 TUBG2 YIF1A ZMYND12 ZNF204P ZNF354A ZNF385C

Gene list: COLO680N OESOPHAGUS
